# RMUG-S

Organism: Homo sapiens
Source: Enrichr library DepMap CRISPR GeneDependency CellLines 2023
Set type: genes whose CRISPR knockout reduces the fitness of a cancer cell line
Resource: https://depmap.org/

Genes (251):
DIDO1, SPTSSA, LCE3A, LRRC37A2, OR2T2, RDM1, EP300, DPM2, TFAP2C, PRAMEF18, KRTAP5-3, USP17L13, AIFM1, MED7, TGIF1, EAF1, GTSE1, STX4, HAPLN2, PHF12, HNRNPUL2, UAP1, BIRC6, DEFB129, KRTAP9-6,
GGNBP2, ATP5MK, NASP, SMIM1, NDUFA8, ARL4D, PGBD2, TIMM17A, CTAG2, GAS2L2, TMSB10, FBXO41, PLEKHN1, ICE2, COXFA4L2, LIMD2, KRTAP17-1, KCNJ9, PROCA1, MED19, STK3, MINDY2, SLC25A10, SIVA1, AQP12B,
PDCD5, COX11, UBE2V1, MT1G, ARSA, ZNF593, FOXO3, AQP7, POT1, ENSA, UBFD1, PTMS, MT1F, OR5B3, IRS2, RAB11A, H4C1, SMARCA4, DNM1, NDE1, REV3L, SACK1D, ATP5MC1, EXO1, RHOF,
OTUD5, OR7G2, KLHL11, LRP1, UBR5, CCND3, GOLGA6B, CTAGE9, RNF168, ARID2, GLRX3, NDUFB6, TSC22D2, LTF, RPUSD3, ZZZ3, HAPSTR1, RNF214, CEP43, CDC25A, CYB561, SPINT1, PRRC2A, MARK2, CTRB2,
YAP1, UFM1, ARHGAP11A, AP3S2, ZNF658, FERMT2, RBM10, IL9R, FKBP1A, ZNRD2, HLA-A, COA5, RRAGA, OR6C6, ZC3H13, MAPRE1, OR4D1, NFE2L2, CNIH4, TUBB2B, BTAF1, RHPN1, SLC25A19, CKS2, CPAMD8,
VCL, ITGAV, CD3D, CIT, MDM2, SLF2, PC, CSH2, MRPS35, CCDC74B, CLK2, LLPH, LENG8, METTL15, ATP5MGL, TCERG1, NIPBL, TECR, DDA1, NFRKB, RHBDF1, GOLGA6D, DROSHA, ZFC3H1, WAPL,
FAM50A, VOPP1, ARF1, TM9SF2, CHRND, SMIM3, EHMT2, SUOX, AKR1B15, ADSS2, EPOP, OR4N2, CMKLR1, WDR26, KRTAP4-3, ERBB2, GRHL2, RFWD3, H1-2, MUC20, VMO1, ADAMTSL5, BARD1, UMPS, SSBP3,
CCDC43, OR4K1, UBE2O, FAAP20, LRRC43, CLDN19, CORO6, MATN1, H2AC7, STXBP3, KIAA1143, MZF1, AMY2A, MOG, OR1E2, KATNB1, PIGH, SCRIB, LST1, NDUFA13, HSBP1, POLR3D, KIF14, C1QBP, H2BC26,
XAGE3, DRAP1, BRMS1, FIS1, AVPR1A, CEP85, TRIM61, RSPH9, CNOT7, IMPDH2, TLN1, POLQ, SAMD4B, HEXIM1, KMT2D, MYBL2, ZBTB39, CCDC12, UXS1, APOOL, CXXC1, ALG10B, DUSP22, KLF5, MED10,
PRDX2, SCLY, ITGB5, CDC42SE1, GMNN, DDRGK1, SLC39A10, PHC1, INHBE, C8orf33, PLEKHM1, SOWAHC, ZFAND5, C18ORF21, TSSK3, TAF1D, MIX23, EDC4, ERLEC1, VPS4A, MTRF1L, SNAP29, ACD, SSX5, MZT2A,
BRI3
